# sinus venosus left horn

Organism: Mus musculus
Source: Alliance of Genome Resources curated wild-type expression
Aspect: anatomical structure

Genes expressed here (11):
- Acta2 (actin alpha 2, smooth muscle, aorta): (TS17, immunohistochemistry) PMID:12629673
- Armh4 (armadillo-like helical domain containing 4): (TS12, RNA in situ) PMID:31655130
- Gata6 (GATA binding protein 6): (TS13, knock-in reporter) PMID:9895320
- Hcn4 (hyperpolarization-activated, cyclic nucleotide-gated K+ 4): (TS12, RNA in situ) PMID:14643687; (TS16, RNA in situ) PMID:14643687; 2 more
- Hopx (HOP homeobox): (TS13, RNA in situ) PMID:14516659
- Mtus1 (mitochondrial tumor suppressor 1): (TS13, RNA in situ) PMID:24288149
- Myh6 (myosin, heavy polypeptide 6, cardiac muscle, alpha): (TS17, immunohistochemistry) PMID:12629673
- Nfatc1 (nuclear factor of activated T cells, cytoplasmic, calcineurin dependent 1): (TS13, knock-in reporter) PMID:27056912
- Pitx2 (paired-like homeodomain transcription factor 2): (TS14, RNA in situ) PMID:15750185; (TS15, RNA in situ) PMID:10572050; 1 more
- Tbx18 (T-box18): (TS17, knock-in reporter) PMID:16709898; (TS19, RNA in situ) PMID:16709898; 1 more
- Tll1 (tolloid-like): (TS13, RNA in situ) PMID:10331975

Identifier: EMAPA:16238
Parent terms: part of sinus venosus
